# Colonic stem cell, Colon

Organism: Mus musculus
Source: CellMarker 2.0
Tissue: Colon
Condition: normal

Marker genes (5):
- Kit (Kit proto-oncogene receptor tyrosine kinase): experiment (PMID 23644405)
- Cd44 (CD44 antigen): experiment (PMID 23644405)
- Cd24a (CD24a antigen): experiment (PMID 23644405)
- Lgr5 (leucine rich repeat containing G protein coupled receptor 5): experiment (PMID 17934449)
- Alcam (activated leukocyte cell adhesion molecule): reported as CD166; experiment (PMID 23644405)

Cell Ontology: CL:0000034
Papers: Identification of stem cells in small intestine and colon by marker gene Lgr5. Nature 2007 (PMID 17934449) | Isolation and characterization of intestinal stem cells based on surface marker combinations and colony-formation assay. Gastroenterology 2013 (PMID 23644405)
